# MLX

Organism: Homo sapiens
Source: miEAA, NPInter mature

microRNAs (21):
hsa-miR-1179, hsa-miR-1293, hsa-miR-149-3p, hsa-miR-218-1-3p, hsa-miR-223-3p, hsa-miR-31-5p, hsa-miR-320b, hsa-miR-335-3p, hsa-miR-339-5p, hsa-miR-370-3p, hsa-miR-378a-5p, hsa-miR-4269, hsa-miR-4277, hsa-miR-491-3p, hsa-miR-493-5p, hsa-miR-548v, hsa-miR-578, hsa-miR-626, hsa-miR-6893-3p, hsa-miR-876-3p, hsa-miR-93-3p
